Disease: Charcot-Marie-Tooth disease type 1D
Species: Xenopus laevis
Database: Alliance of Genome Resources disease annotations
Description: A Charcot-Marie-Tooth disease type 1 that has material basis in mutation in the early growth response gene-2 (EGR2).
Identifier: DOID:0110150
Synonyms: Charcot-Marie-Tooth disease, demyelinating, Type 1D; Charcot-Marie-Tooth Neuropathy, Type 1D; CMT1D; hereditary motor and sensory neuropathy 1D; HMSN 1D; HMSN1D
Parent terms: is a Charcot-Marie-Tooth disease type 1; is a autosomal dominant disease
Evidence codes: IEA electronic annotation

Associated genes (1):
- egr2.L (early growth response 2 L homeolog): implicated via orthology, IEA based on EGR2 (Hsa)
